Organism: Gallus gallus
Source: Gene Ontology annotations
Aspect: molecular function
Evidence codes: IEA electronic annotation

Genes annotated directly (1):
- BLVRA (biliverdin reductase A): enables, IEA

GO term: biliberdin reductase (NADH) activity
Catalysis of the reaction: bilirubin IXalpha + NAD+ = biliverdin IXalpha + NADH+ H+.
Identifier: GO:0106276
Synonyms: biliberdin reductase (NAD+) activity
Parent terms: is a biliverdin reductase [NAD(P)H] activity
